Set: cd19
Species: Homo sapiens
Database: Harmonizome dataset GeneRIF Biological Term Annotations
Description: CD19 molecule. Lymphocytes proliferate and differentiate in response to various concentrations of different antigens. The ability of the B cell to respond in a specific, yet sensitive manner to the various antigens is achieved with the use of low-affinity antigen receptors. This gene encodes a cell surface molecule which assembles with the antigen receptor of B lymphocytes in order to decrease the threshold for antigen receptor-dependent stimulation. [provided by RefSeq, Jul 2008] (NCBI Entrez Gene Database, 930)
Set type: biological term
Association: gene-biological term associations from literature-supported statements describing functions of genes
Measurement: association by literature curation

Genes (47):
- IKZF1 (IKAROS family zinc finger 1)
- GZMB (granzyme B)
- TLR7 (toll like receptor 7)
- FCGR3A (Fc gamma receptor IIIa)
- CD14 (CD14 molecule)
- TNFRSF13C (TNF receptor superfamily member 13C)
- CD40LG (CD40 ligand)
- CD81 (CD81 molecule)
- TNFRSF17 (TNF receptor superfamily member 17)
- ICOS (inducible T cell costimulator)
- CD38 (CD38 molecule)
- CD24 (CD24 molecule)
- TCF3 (transcription factor 3)
- CD180 (CD180 molecule)
- CD22 (CD22 molecule)
- AICDA (activation induced cytidine deaminase)
- NCS1 (neuronal calcium sensor 1)
- BCR (BCR activator of RhoGEF and GTPase)
- NCAM1 (neural cell adhesion molecule 1)
- TLR4 (toll like receptor 4)
- FUT4 (fucosyltransferase 4)
- FCER2 (Fc epsilon receptor II)
- CCR3 (C-C motif chemokine receptor 3)
- MYC (MYC proto-oncogene, bHLH transcription factor)
- CCR5 (C-C motif chemokine receptor 5)
- CXCR4 (C-X-C motif chemokine receptor 4)
- TNFSF13B (TNF superfamily member 13b)
- CD33 (CD33 molecule)
- SH2D1A (SH2 domain containing 1A)
- ABCC1 (ATP binding cassette subfamily C member 1 (ABCC1 blood group))
- ABCC2 (ATP binding cassette subfamily C member 2)
- CD27 (CD27 molecule)
- PAX5 (paired box 5)
- F3 (coagulation factor III, tissue factor)
- TERT (telomerase reverse transcriptase)
- CD5 (CD5 molecule)
- CD320 (CD320 molecule)
- IL10 (interleukin 10)
- C3 (complement C3)
- FCGR2B (Fc gamma receptor IIb)
- TNFRSF13B (TNF receptor superfamily member 13B)
- MS4A1 (membrane spanning 4-domains A1)
- CXCR3 (C-X-C motif chemokine receptor 3)
- MIR29A (microRNA 29a)
- HBA1 (hemoglobin subunit alpha 1)
- BCL2 (BCL2 apoptosis regulator)
- CD19 (CD19 molecule)
